# Dermal atrophy

Organism: Homo sapiens
Source: Human Phenotype Ontology gene annotations

Partial or complete wasting (atrophy) of the skin.

Genes with this phenotype in their diseases (39):
- TERC (telomerase RNA component): dyskeratosis congenita, autosomal dominant 1 (OMIM:127550); Hoyeraal-Hreidarsson syndrome (ORPHA:3322, very frequent)
- RECQL4 (RecQ like helicase 4): Rothmund-Thomson syndrome type 2 (ORPHA:221016, frequent); Rothmund-Thomson syndrome type 2 (OMIM:268400); Baller-Gerold syndrome (OMIM:218600, 1/6)
- LMNA (lamin A/C): Hutchinson-Gilford progeria syndrome (ORPHA:740, occasional); mandibuloacral dysplasia with type A lipodystrophy (OMIM:248370); Mandibuloacral dysplasia with type A lipodystrophy (ORPHA:90153, very frequent); 1 more
- PARN (poly(A)-specific ribonuclease): Hoyeraal-Hreidarsson syndrome (ORPHA:3322, very frequent)
- DKC1 (dyskerin pseudouridine synthase 1): dyskeratosis congenita, X-linked (OMIM:305000); Hoyeraal-Hreidarsson syndrome (ORPHA:3322, very frequent)
- ACD (ACD shelterin complex subunit and telomerase recruitment factor): Hoyeraal-Hreidarsson syndrome (ORPHA:3322, very frequent)
- ERCC2 (ERCC excision repair 2, TFIIH core complex helicase subunit): Xeroderma pigmentosum-Cockayne syndrome complex (ORPHA:220295, very frequent); xeroderma pigmentosum group D (OMIM:278730); Xeroderma pigmentosum (ORPHA:910, frequent)
- ERCC6 (ERCC excision repair 6, chromatin remodeling factor): Cockayne syndrome type 2 (OMIM:133540); De Sanctis-Cacchione syndrome (OMIM:278800)
- XPA (XPA, DNA damage recognition and repair factor): xeroderma pigmentosum group A (OMIM:278700); Xeroderma pigmentosum (ORPHA:910, frequent)
- COL7A1 (collagen type VII alpha 1 chain): Localized dystrophic epidermolysis bullosa, acral form (ORPHA:158673, frequent); Dystrophic epidermolysis bullosa pruriginosa (ORPHA:89843, occasional)
- MGP (matrix Gla protein): Keutel syndrome (ORPHA:85202, occasional)
- DHCR24 (24-dehydrocholesterol reductase): Desmosterolosis (ORPHA:35107, occasional)
- ERCC3 (ERCC excision repair 3, TFIIH core complex helicase subunit): Xeroderma pigmentosum-Cockayne syndrome complex (ORPHA:220295, very frequent); xeroderma pigmentosum group B (OMIM:610651); Xeroderma pigmentosum (ORPHA:910, frequent)
- SOX18 (SRY-box transcription factor 18): Hypotrichosis-lymphedema-telangiectasia-renal defect syndrome (ORPHA:69735, occasional)
- TFAP2A (transcription factor AP-2 alpha): branchiooculofacial syndrome (OMIM:113620)
- NDUFB11 (NADH:ubiquinone oxidoreductase subunit B11): Microphthalmia with linear skin defects syndrome (ORPHA:2556, very frequent)
- HCCS (holocytochrome c synthase): Microphthalmia with linear skin defects syndrome (ORPHA:2556, very frequent)
- TWIST2 (twist family bHLH transcription factor 2): Barber-Say syndrome (OMIM:209885)
- POLH (DNA polymerase eta): xeroderma pigmentosum variant type (OMIM:278750); Xeroderma pigmentosum variant (ORPHA:90342, frequent)
- ERCC4 (ERCC excision repair 4, endonuclease catalytic subunit): Xeroderma pigmentosum-Cockayne syndrome complex (ORPHA:220295, very frequent); XFE progeroid syndrome (OMIM:610965, 1/1); Xeroderma pigmentosum (ORPHA:910, frequent)
- USB1 (U6 snRNA biogenesis phosphodiesterase 1): poikiloderma with neutropenia (OMIM:604173, 1/3)
- ERCC5 (ERCC excision repair 5, endonuclease): Xeroderma pigmentosum-Cockayne syndrome complex (ORPHA:220295, very frequent); Xeroderma pigmentosum (ORPHA:910, frequent)
- FERMT1 (FERM domain containing kindlin 1): Kindler syndrome (OMIM:173650, 11/11)
- ANAPC1 (anaphase promoting complex subunit 1): Rothmund-Thomson syndrome type 1 (ORPHA:221008, frequent)
- PORCN (porcupine O-acyltransferase): focal dermal hypoplasia (OMIM:305600)
- WRN (WRN RecQ like helicase): Werner syndrome (OMIM:277700, 2/2)
- KLHL24 (kelch like family member 24): epidermolysis bullosa simplex 6, generalized, with scarring and hair loss (OMIM:617294, 14/14)
- PDGFRB (platelet derived growth factor receptor beta): acroosteolysis-keloid-like lesions-premature aging syndrome (OMIM:601812, 1/4)
- COX7B (cytochrome c oxidase subunit 7B): Microphthalmia with linear skin defects syndrome (ORPHA:2556, very frequent)
- TERT (telomerase reverse transcriptase): dyskeratosis congenita, autosomal dominant 1 (OMIM:127550); Hoyeraal-Hreidarsson syndrome (ORPHA:3322, very frequent)
- RTEL1 (regulator of telomere elongation helicase 1): Hoyeraal-Hreidarsson syndrome (ORPHA:3322, very frequent)
- TINF2 (TERF1 interacting nuclear factor 2): dyskeratosis congenita, autosomal dominant 1 (OMIM:127550); Revesz syndrome (ORPHA:3088, occasional); Hoyeraal-Hreidarsson syndrome (ORPHA:3322, very frequent)
- PLEC (plectin): Epidermolysis bullosa simplex with muscular dystrophy (ORPHA:257, frequent)
- CHD6 (chromodomain helicase DNA binding protein 6): Hallermann-Streiff syndrome (ORPHA:2108, very frequent)
- ZMPSTE24 (zinc metallopeptidase STE24): mandibuloacral dysplasia with type B lipodystrophy (OMIM:608612, 1/1); Hutchinson-Gilford progeria syndrome (ORPHA:740, occasional); Mandibuloacral dysplasia with type B lipodystrophy (ORPHA:90154, very frequent); 1 more
- DDB2 (damage specific DNA binding protein 2): xeroderma pigmentosum group E (OMIM:278740); Xeroderma pigmentosum (ORPHA:910, frequent)
- XPC (XPC complex subunit, DNA damage recognition and repair factor): xeroderma pigmentosum group C (OMIM:278720, 2/4); Xeroderma pigmentosum (ORPHA:910, frequent)
- POLD1 (DNA polymerase delta 1, catalytic subunit): mandibular hypoplasia-deafness-progeroid syndrome (OMIM:615381)
- TP63 (tumor protein p63): ADULT syndrome (OMIM:103285)

Further genes annotated to more specific terms (75):
ABCC6, ADA2, ADAMTS2, ADAMTSL2, AEBP1, AIP, ARMC5, ATRX, B3GALT6, B4GALT7, BGN, BRAF, C1R, C1S, CARMIL2, CD28, CDH23, CDKN2A, CHD8, CHST14, COL12A1, COL17A1, COL1A1, COL1A2, COL3A1,
COL5A1, COL5A2, COL6A1, COL6A2, COL6A3, COPB1, CTLA4, CTNNB1, CTSC, CUL4B, DLG4, DSE, ENPP1, FBN1, FBXO11, FKBP14, GNAS, GSN, IPO8, ITGA6, ITGB4, KDM1A, KRT14, KRT5, LAMA3,
LAMB3, LAMC2, LOX, LRP1, MMP1, NR3C1, PDE11A, PLOD1, PRKAR1A, PSMD12, SLC39A13, SMAD2, SMAD3, SPEN, TGFB2, TGFB3, TGFBR1, TGFBR2, THBS2, TNFRSF1B, TNXB, TP53, USP48, USP8, ZNRF3

Identifier: HP:0004334
Synonyms: Atrophic skin; Skin atrophy; Skin degeneration
Parent terms: is a Aplasia/Hypoplasia of the skin
Child terms with annotated genes: Striae distensae (40); Atrophic scars (38); Diffuse skin atrophy (6)
